Gene list: FCGR activation
Species: Homo sapiens
Database: Harmonizome dataset Reactome Pathways 2024
Link: https://reactome.org/PathwayBrowser/#/R-HSA-2029481
Set type: pathway
Association: protein-pathway associations from curated pathways
Measurement: association by literature curation

Genes (16):
- CD247 (CD247 molecule)
- CD3G (CD3 gamma subunit of T-cell receptor complex)
- FCGR1A (Fc gamma receptor Ia)
- FCGR2A (Fc gamma receptor IIa)
- FCGR3A (Fc gamma receptor IIIa)
- FGR (FGR proto-oncogene, Src family tyrosine kinase)
- FYN (FYN proto-oncogene, Src family tyrosine kinase)
- HCK (HCK proto-oncogene, Src family tyrosine kinase)
- IGH (immunoglobulin heavy locus)
- IGL (immunoglobulin lambda locus)
- IGLL5 (immunoglobulin lambda like polypeptide 5)
- LOC102723407 (immunoglobulin heavy variable 4-38-2-like)
- LYN (LYN proto-oncogene, Src family tyrosine kinase)
- SRC (SRC proto-oncogene, non-receptor tyrosine kinase)
- SYK (spleen associated tyrosine kinase)
- YES1 (YES proto-oncogene 1, Src family tyrosine kinase)
